Term: interstitial lung disease
Species: Homo sapiens
Database: DISEASES (Jensen lab), knowledge channel; confidence from 1 to 5
Description: A lung disease that is characterized by inflammation and altered lung interstitium compromising pulmonary function and often has symptom shortness of breath, dyspnea, and/or cough.
Identifier: DOID:3082
Synonyms: alveolitis; diffuse parenchymal lung diseases; ILD; interstitial lung diseases; interstitial pneumonia; interstitial pneumonias
Parent terms: is a connective tissue disease; is a lung disease
Child terms with annotated genes: interstitial lung disease 1 (25); granulomatosis with polyangiitis (1); Langerhans-cell histiocytosis (3)

Genes annotated directly: confidence 5, MedlinePlus (25):
DSP RTEL1 PARN ABCA3 DKC1 TOLLIP SFTPC SFTPA1 ATP11A HLA-DRB1 AKAP13 STN1 SFTPA2 TLR3 ELMOD2 TGFB1 TERT MAPT DPP9 TINF2 IVD TERC FAM13A MICA MUC5B

Further genes annotated to more specific terms (4):
- BRAF (B-Raf proto-oncogene, serine/threonine kinase)
- HLA-DPB1 (major histocompatibility complex, class II, DP beta 1)
- MAP2K1 (mitogen-activated protein kinase kinase 1)
- MAP3K1 (mitogen-activated protein kinase kinase kinase 1)
